Organism: Homo sapiens
Source: Enrichr library DisGeNET
Set type: genes associated with a disease
Resource: https://www.disgenet.org

Genes (58):
AKR1A1, ARHGAP24, ATM, CALD1, CASP8, CCL2, CCND1, CDKN2A, CEP55, CKAP4, CXCL9, CXCR4, EGFR, EPHB2, FAS, FASLG, FGFR4, FHIT, FOXM1, GBP1, GZMB, HIF1A, HOXA9, IL23A, ING1,
KLF4, MAP2K7, MAPK1, MIRLET7G, MMP2, MYC, NBN, NEIL1, NEIL2, NID2, NLRP2, NNMT, P4HA2, PIK3CA, PLAU, PRDX4, PTEN, PTPRZ1, PXN, RPE65, SAT1, SCUBE2, SERPINB5, STK32B, TERT,
TIMP1, TNFRSF10B, TNFSF13, TNFSF13B, TP53, TP63, TP73, UVRAG

Gene list: Squamous cell carcinoma of mouth
